Gene set: Macular Retinal Edema
Species: Homo sapiens
Database: Harmonizome dataset DisGeNET Gene-Disease Associations
Link: https://www.disgenet.org/browser/0/1/0/C0271051
Set type: disease
Association: gene-disease associations curated from genetic association studies
Measurement: genetic association by data aggregation from genome-wide association and other genetic association studies

Genes (36):
ANGPTL4, APOE, AZIN2, CALCR, CALR, CCL2, ETV5, FGF1, FLT1, GADL1, GSS, IFNA2, IL10, IL1B, IL6, IL6R, IRF5, KDR, LUC7L3, MFRP, MMP9, MTMR11, NDP, NOS3, NR2E3,
NR3C2, PEX1, PLXNA2, PRPF31, SEMA3A, SLC6A8, SST, TREX1, TYR, VEGFA, WASF1
